Pure autonomic failure
Homo sapiens, Enrichr library Rare Diseases AutoRIF ARCHS4 Predictions

Set type: genes associated with a disease
Resource: https://amp.pharm.mssm.edu/geneshot/

Genes (200):
A1CF, A2M, AADAC, ABCA2, ABCB4, ABCG8, ABLIM3, ABR, ACAP3, ACSM5, ADH1A, ADH1B, ADH6, AFM, AGT, AGXT, AHSG, AKR1C4, ALB, ALDH2, ALDH4A1, AMBP, ANGPTL3, AOX1, APOA5,
APOC2, APOC3, APOC4-APOC2, APOH, ARG1, ARHGEF10L, ARHGEF11, ASGR1, ASGR2, ASPNAT, ATRN, BAAT, BCL2L2, BHMT2, BOK, C1orf115, C1S, C2, C2orf72, C3, C3P1, C4A, C4B, C4BPA, C6,
C8A, C8B, C9, CAMTA2, CES1, CFB, CFH, CFHR1, CFHR2, CFHR5, CFI, CHRD, CLSTN3, CPB2, CRAT, CTIF, CYP2C8, CYP2C9, CYP2D6, CYP2E1, CYP4A11, CYP4F2, CYP8B1, DLG4, DNAJB2,
DPYS, EPHX1, F11, F13B, F2, F5, F7, F9, FAM163B, FGA, FGB, FGG, FGL1, FMO3, FMO5, FTCD, G6PC1, GJB1, GLYCTK, GRINA, GYS2, H6PD, HAO1, HAO2, HGD,
HGFAC, HNF4A, HP, HPD, HPN, HPR, HPX, HRG, HSD17B6, INHBC, ITIH1, ITIH2, ITIH3, ITIH4, ITPK1, KNG1, LDHD, LGI3, LYNX1, MAOB, MAPK8IP3, MAT1A, MBL2, MINK1, MLXIPL,
MST1, MST1P2, MTND4P20, MTSS2, MTURN, NDRG2, NR1H4, NR1I2, NUCB1, OGDHL, ORM1, ORM2, OTC, PAH, PC, PCK1, PCYT2, PIP5K1C, PLEKHM2, PLG, PON1, POR, PPP1R12C, PPP3R1, PPP6R2,
PROC, PRODH2, RBP4, RP11-903H12.5, RP4-608O15.3, RP5-966M1.6, SAA4, SCN1B, SEC16B, SELENOP, SEMA4G, SERPINA1, SERPINA11, SERPINA4, SERPINA5, SERPINA7, SERPINC1, SERPIND1, SERPINF1, SERPINF2, SERPING1, SIRPA, SLC10A1, SLC22A1, SLC22A7,
SLC25A47, SLC2A2, SLC38A3, SLC66A2, SLCO1B1, TDO2, TEF, TF, TM4SF5, TMBIM1, TMEM176A, TMEM63B, TMT1A, TNS2, TOLLIP, TOM1L2, TP53INP2, TPPP, UGT1A4, UGT2B10, UGT2B4, UGT2B7, UROC1, VTN, WBP2
